Organism: Homo sapiens
Source: Gene Ontology annotations
Aspect: molecular function
Evidence codes: IEA electronic annotation

Genes annotated directly (2):
- ALDH3B1 (aldehyde dehydrogenase 3 family member B1): enables, IEA
- ALDH3A1 (aldehyde dehydrogenase 3 family member A1): enables, IEA

GO term: benzaldehyde dehydrogenase (NADP+) activity
Catalysis of the reaction: benzaldehyde + NADP+ + H2O = benzoate + NADPH + H+.
Identifier: GO:0018477
Parent terms: is a aldehyde dehydrogenase (NADP+) activity
